Gene list: JIMT-1
Species: Homo sapiens
Database: Enrichr library DepMap WG CRISPR Screens Broad CellLines 2019
Set type: genes whose CRISPR knockout reduces the fitness of a cancer cell line
Resource: https://depmap.org/

Genes (369):
AAAS, ABCG1, ACACA, ACLY, ACOX1, ACTR3, ADAT3, ADSS2, ALDH18A1, AMBRA1, AMD1, ANKRD11, ANKS6, APC, ARID3A, ARMC6, ARMH3, ARPC2, ASB6, ASNS, ASPM, ATG101, ATIC, ATP6V0D1, BBLN,
BCCIP, BET1, BLTP2, BRAP, BRAT1, BRD2, BRD8, BTF3, C12orf56, C19orf25, C6orf15, CAD, CAMLG, CAND1, CASC3, CCDC144A, CCDC144NL, CCDC51, CCDC78, CD2BP2, CDC42SE1, CDCA3, CENPO, CENPP, CENPU,
CEP135, CEP152, CEP68, CHLSN, CHTF18, CHTOP, CLK2, CNIH1, COA5, COG5, COG6, COG7, COL17A1, COP1, COPS9, CSDE1, CTNNA1, CTNND1, CTU1, CWC25, CYB5B, CYFIP1, CYLD, DCAF4, DCPS,
DDA1, DDN, DDX19B, DDX39B, DET1, DHFR2, DHX35, DLGAP5, DLST, DNAJA1, DNAJB12, DPH1, DPH2, DROSHA, DTX2, EAF1, EFR3A, EGLN2, EIF3J, EIF4EBP2, ELAVL1, ELOF1, EMC6, EML2-AS1, EP300,
ETV4, EXOC2, FDX2, FIS1, FKBP8, FOSL1, FOXN4, FPGS, GABPB1, GART, GATA3, GET4, GJB6, GNPNAT1, GOLGA6L6, GOLGA8R, GON4L, GPAT2, GPATCH1, GPHRA, GPI, GPR137, GRHL2, GTF2F1, GTF2H2,
GTF2I, GTSE1, GUCA2A, H2AC18, H2AC7, H2BC18, H2BC3, HAUS2, HAX1, HCRTR1, HEATR3, HEXIM1, HNRNPA2B1, HNRNPF, HSD17B4, HSP90AB1, HSPA13, HSPA1B, HTR7, IER3IP1, IFNLR1, IGSF3, ILK, INAFM1, INO80B,
IPO5, ITPA, JHY, JUN, KCNC1, KCNJ4, KCNK4, KCTD10, KEAP1, KHDRBS1, KIAA1143, KIF22, KMT2D, KPNA6, KRT17, KRT18, LARP1, LCE1E, LCMT1, LCN10, LEMD2, LIMS1, LIN52, LIN54, LIN7C,
LINC02875, LSM10, LST1, LTB4R2, LUC7L2, MAST3, MATR3, MCRS1, MEAF6, MEIS3, MEPE, METTL23, MEX3A, MINDY2, MPHOSPH6, MPND, MRGPRX1, MRPL22, MRPL23, MRPL30, MRPL37, MRPL44, MRPL46, MRPL51, MRPS2,
MTHFD1, MXRA7, MYO18A, MZF1, NAMPT, NPIPB5, NSMCE4A, NSUN4, OGDH, OGFR, OPA1, OR10C1, OR2A1, OVOL2, PAICS, PAPOLA, PDS5A, PEX1, PEX10, PEX14, PEX19, PEX2, PEX26, PEX5, PEX6,
PFAS, PGP, PHKG1, PI4KB, PIGB, PIGH, PIK3CA, PITRM1, PNISR, POLE3, POLE4, POLR1G, POM121C, PPCDC, PPCS, PPIAL4D, PPME1, PPP2R2A, PPP6R3, PROCA1, PRODH, PRP4K, PSMD9, PTAR1, PTCD1,
PTTG1, PXN, RAB10, RAB11FIP4, RAB18, RAB1B, RAB4A, RAC3, RAD1, RB1CC1, RBX1, RFC1, RFFL, RFK, RHEB, RHOA, RNASEH2A, RND1, RPIA, RPL13A, RPL26L1, RPRD2, RPUSD4, RRAS2, SAP130,
SCYL1, SDF2L1, SEPHS1, SET, SETD5, SGPP1, SLC16A5, SLC2A1, SLC35C1, SLC35G6, SMAGP, SMUG1, SNAP29, SNRPA, SNRPB2, SPAG5, SPDYE1, SPTSSA, SREBF1, ST20, STEAP3, STK40, STRA13, SYT15, TAF13,
TAF3, TAPT1, TBC1D20, TBC1D28, TBC1D29P, TBL1XR1, TBP, TEAD1, TECR, TEPSIN, TFAP2C, TFG, TMED10, TMEM127, TMEM167A, TMEM41B, TMEM64, TMEM82, TMT1A, TRAPPC13, TRIP12, TRIP6, TRIR, TRIT1, TRMT61A,
TRNP1, TSLIG1, TSSK3, TSSK4, TULP1, TVP23C, TWF1, TYMS, UBE2C, UBE2G2, UBE2O, UBE2S, UCHL5, UMPS, UPF3A, USE1, USP18, USP24, UTP6, UXS1, VDAC1, VPS26A, VPS45, VPS4A, VPS52,
VPS54, VPS72, WARS2, WBP4, WDR83, WDR83OS, XPO7, XPR1, YIPF5, YME1L1, YPEL1, ZBTB7A, ZNF133, ZNF143, ZNF169, ZNF195, ZNF680, ZSWIM7, ZZZ3
